Organism: Mus musculus
Source: Mouse Genome Informatics, Mammalian Phenotype annotations of single-gene genotypes

Genes whose perturbation gives this phenotype (3):
- Fanci (Fanconi anemia, complementation group I): Fanci<tm1.1Itl>/Fanci<tm1.1Itl> PMID:31219578
- Mks1 (MKS transition zone complex subunit 1): Mks1<hlb614>/Mks1<hlb614> PMID:21045211
- Smoc1 (SPARC related modular calcium binding 1): Smoc1<Tn(sb-lacZ,GFP)IR3.PV384Jtak>/Smoc1<Tn(sb-lacZ,GFP)IR3.PV384Jtak> PMID:21194678

Phenotype: abnormal pollex morphology
any structural anomaly of the first or primary digit on the radial side of the hand
Identifier: MP:0010772
Synonyms: abnormal thumb morphology
Parent terms: is a abnormal digit morphology
